TPN171
Homo sapiens, Probes & Drugs

Targets (6):
- PDE11A (phosphodiesterase 11A): cellular pActivity 6.0
- PDE1B (phosphodiesterase 1B): cellular pActivity 5.44
- PDE6C (phosphodiesterase 6C): cellular pActivity 7.7
- PDE5A (phosphodiesterase 5A): inhibitor; biochemical pActivity 9.21; cellular pActivity 8.15
- PDE1A (phosphodiesterase 1A): cellular pActivity 5.44
- PDE1C (phosphodiesterase 1C): cellular pActivity 5.44
